# dental pulp disease

Organism: Rattus norvegicus
Source: Alliance of Genome Resources disease annotations
Evidence codes: IEP expression pattern

A tooth disease located in dental pulp.

Associated genes (6):
- Hcn3 (hyperpolarization-activated cyclic nucleotide-gated potassium channel 3): marker, IEP PMID:17645513
- S100b (S100 calcium binding protein B): marker, IEP PMID:20043976
- Hcn1 (hyperpolarization-activated cyclic nucleotide-gated potassium channel 1): marker, IEP PMID:17645513
- Cd86 (CD86 molecule): marker, IEP PMID:20113783; IEP PMID:20171363
- Optn (optineurin): marker, IEP PMID:16109995
- Hcn2 (hyperpolarization activated cyclic nucleotide gated potassium and sodium channel 2): marker, IEP PMID:17645513

Further genes annotated to more specific terms (4):
- Dspp (dentin sialophosphoprotein)
- Ifng (interferon gamma)
- Il1r1 (interleukin 1 receptor type 1)
- Tlr4 (toll-like receptor 4)

Identifier: DOID:5330
Synonyms: dental pulp diseases; dental pulp disorder; disorder of pulp of tooth; pulp disorder
Parent terms: is a tooth disease; is a connective tissue disease
Child terms with annotated genes: pulpitis (3); dental pulp calcification (1)
